nemaline myopathy 8
Homo sapiens, GenCC gene-disease validity submissions

Identifier: MONDO:0014138

Genes (1):
- KLHL40 (kelch like family member 40): moderate (autosomal recessive, Ambry Genetics); definitive (autosomal recessive, ClinGen) PMID:23746549 PMID:24960163; strong (autosomal recessive, Labcorp Genetics (formerly Invitae)) PMID:23746549; definitive (autosomal recessive, G2P) PMID:23746549; 1 more
